neuroblastoma
Mus musculus, miEAA, MNDR mature

microRNAs (2):
- mmu-miR-146a-5p
- mmu-miR-184-3p
